# Kartagener syndrome

Organism: Homo sapiens
Source: Enrichr library Rare Diseases GeneRIF Gene Lists
Set type: genes associated with a disease
Resource: https://www.ncbi.nlm.nih.gov/gene/about-generif

Genes (43):
- CCDC39 (coiled-coil domain 39 molecular ruler complex subunit)
- DNAI1 (dynein axonemal intermediate chain 1)
- DNAAF1 (dynein axonemal assembly factor 1)
- STK36 (serine/threonine kinase 36)
- CCDC40 (coiled-coil domain 40 molecular ruler complex subunit)
- ODAD2 (outer dynein arm docking complex subunit 2)
- ODAD1 (outer dynein arm docking complex subunit 1)
- RPGR (retinitis pigmentosa GTPase regulator)
- RSPH3 (radial spoke head 3)
- DRC1 (dynein regulatory complex subunit 1)
- DNAH6 (dynein axonemal heavy chain 6)
- SPAG1 (sperm associated antigen 1)
- DNAH11 (dynein axonemal heavy chain 11)
- DNAH5 (dynein axonemal heavy chain 5)
- ODAD3 (outer dynein arm docking complex subunit 3)
- DNAAF4 (dynein axonemal assembly factor 4)
- ODAD4 (outer dynein arm docking complex subunit 4)
- MBL2 (mannose binding lectin 2)
- ZMYND10 (zinc finger MYND-type containing 10)
- RSPH1 (radial spoke head component 1)
- DNAJB13 (DnaJ heat shock protein family (Hsp40) member B13)
- DPCD (deleted in primary ciliary dyskinesia homolog (mouse))
- DNAH8 (dynein axonemal heavy chain 8)
- NME8 (NME/NM23 family member 8)
- DNAL1 (dynein axonemal light chain 1)
- MCIDAS (multiciliate differentiation and DNA synthesis associated cell cycle protein)
- DNAAF2 (dynein axonemal assembly factor 2)
- AK7 (adenylate kinase 7)
- DNAAF11 (dynein axonemal assembly factor 11)
- DRC2 (dynein regulatory complex subunit 2)
- CFAP221 (cilia and flagella associated protein 221)
- RSPH4A (radial spoke head component 4A)
- CCNO (cyclin O)
- RSPH9 (radial spoke head component 9)
- NOS2 (nitric oxide synthase 2)
- BMI1 (BMI1 proto-oncogene, polycomb ring finger)
- DNAAF5 (dynein axonemal assembly factor 5)
- DNAH1 (dynein axonemal heavy chain 1)
- DNAAF19 (dynein axonemal assembly factor 19)
- DRC4 (dynein regulatory complex subunit 4)
- DNAI2 (dynein axonemal intermediate chain 2)
- DNAAF3 (dynein axonemal assembly factor 3)
- CFTR (CF transmembrane conductance regulator)
